Organism: Homo sapiens
Source: Enrichr library DisGeNET
Set type: genes associated with a disease
Resource: https://www.disgenet.org

Genes (15):
EPB42, SPTA1, PMAIP1, ADD2, GRIN2A, ANK1, TP53, IL1B, GRIK1, EGFR, BBC3, MAPK3, PDE5A, MYDGF, IL25

Gene list: SPHEROCYTOSIS, TYPE 1 (disorder)
